Organism: Mus musculus
Source: Gene Ontology annotations
Aspect: biological process
Evidence codes: IDA direct assay; IEA electronic annotation; ISO sequence orthology; ISS sequence or structural similarity

Genes annotated directly (3):
- Cbs (cystathionine beta-synthase): involved in, ISS; ISO; IEA
- Cth (cystathionine gamma lyase): involved in, ISS; IEA; ISO
- Mpst (mercaptopyruvate sulfurtransferase): involved in, IDA PMID:18855522; IDA PMID:28079151

GO term: hydrogen sulfide biosynthetic process
The chemical reactions and pathways resulting in the formation of hydrogen sulfide, H2S.
Identifier: GO:0070814
Synonyms: hydrogen sulfide anabolism; hydrogen sulfide biosynthesis; hydrogen sulfide formation; hydrogen sulfide synthesis; hydrogen sulphide biosynthesis; hydrogen sulphide biosynthetic process
Parent terms: is a sulfur compound biosynthetic process; is a hydrogen sulfide metabolic process
